PROPIOMAZINE
Homo sapiens, Probes & Drugs

Targets (18):
- ADRA1A (adrenoceptor alpha 1A): antagonist; biochemical pActivity 7.53
- ADRA2B (adrenoceptor alpha 2B): biochemical pActivity 6.5
- ADRA2C (adrenoceptor alpha 2C): biochemical pActivity 5.35
- CHRM1 (cholinergic receptor muscarinic 1): biochemical pActivity 6.92
- CHRM2 (cholinergic receptor muscarinic 2): biochemical pActivity 6.58; cellular pActivity 5.96
- CHRM3 (cholinergic receptor muscarinic 3): biochemical pActivity 6.75
- CHRM4 (cholinergic receptor muscarinic 4): antagonist
- CHRM5 (cholinergic receptor muscarinic 5): antagonist
- DRD2 (dopamine receptor D2): antagonist; biochemical pActivity 5.58
- DRD3 (dopamine receptor D3): biochemical pActivity 6.28
- HRH1 (histamine receptor H1): antagonist; biochemical pActivity 7.47; drug target
- HTR1A (5-hydroxytryptamine receptor 1A): cellular pActivity 5.57
- HTR2A (5-hydroxytryptamine receptor 2A): antagonist; biochemical pActivity 7.63; cellular pActivity 6.0
- HTR2B (5-hydroxytryptamine receptor 2B): cellular pActivity 6.64
- HTR2C (5-hydroxytryptamine receptor 2C): antagonist; biochemical pActivity 6.75
- KCNH2 (potassium voltage-gated channel subfamily H member 2): biochemical pActivity 6.16
- OPRK1 (opioid receptor kappa 1): biochemical pActivity 5.77
- OPRM1 (opioid receptor mu 1): biochemical pActivity 4.85
